SOAT2 (Homo sapiens): relations recorded in curated interaction databases

SOAT2 interacts with AKT1 (IntAct) [PMID 25640309]; AMFR (BioGRID) [PMID 28604676]; ATF2 (BIND) [PMID 15546613]; BAG3 (BioGRID) [PMID 23824909]; BCL6 (BIND) [PMID 15531890]; CLU (BioGRID) [PMID 33980978]; CREBBP (BIND) [PMID 15616580]; E2F1 (BIND) [PMID 11799066, 11799067]; E2F4 (BIND) [PMID 11799066, 11799067, 15525513, 15782160]; ELP3 (BIND) [PMID 15616580]; FOXO3 (BIND) [PMID 15084260]; H3-3A (BIND) [PMID 15616580]; H3-3B (BIND) [PMID 15616580]; H3-4 (BIND) [PMID 16025112]; H4C1 (BIND) [PMID 15616580]; H4C11 (BIND) [PMID 15616580]; H4C12 (BIND) [PMID 15616580]; H4C13 (BIND) [PMID 15616580]; H4C14 (BIND) [PMID 15616580]; H4C15 (BIND) [PMID 15616580]; H4C16 (BIND) [PMID 15616580]; H4C2 (BIND) [PMID 15616580]; H4C3 (BIND) [PMID 15616580]; H4C4 (BIND) [PMID 15616580]; H4C5 (BIND) [PMID 15616580].
SOAT2 interacts with H4C6 (BIND) [PMID 15616580]; H4C8 (BIND) [PMID 15616580]; H4C9 (BIND) [PMID 15616580]; INSIG1 (BioGRID) [PMID 28604676]; JUN (BIND) [PMID 15546613]; KMT2A (BIND) [PMID 15960974]; MYC (BIND) [PMID 12857727]; NCOR1 (BIND) [PMID 15531890]; NCOR2 (BIND) [PMID 15531890]; PITX1 (BIND) [PMID 15960973]; RBL2 (BIND) [PMID 15525513]; SMARCA4 (BIND) [PMID 15616580]; SMARCA5 (BIND) [PMID 15616580]; SP1 (BIND) [PMID 15550242]; SSRP1 (BIND) [PMID 15616580]; STAT5A (BIND) [PMID 15735688]; TMBIM6 (IntAct/BioGRID) [PMID 32296183]; TP53 (BIND) [PMID 15735750, 15897882, 16009130].